GO term: proteasome core complex binding
Species: Mus musculus
Database: Gene Ontology annotations
Description: Binding to a proteasome core complex.
Identifier: GO:1904854
Synonyms: macropain binding
Parent terms: is a protein-containing complex binding
Aspect: molecular function
Evidence codes: IEA electronic annotation; ISO sequence orthology

Genes annotated directly (1):
- Alad (aminolevulinate, delta-, dehydratase): enables, ISO; IEA
